Organism: Danio rerio
Source: FishEnrichr library Phenotype GeneRIF Predicted zscore
Set type: genes predicted for the term from their co-expression with genes already linked to it

Genes (80):
hsp90aa1.2, cdx1a, opn4xb, crabp2b, celf2, reep6, nrarpb, stmn4, npas4l, cdx1b, ldb2a, kif7, snai1b, gpr151, znfl1, crb3a, irx3a, olfm1b, mtf1, scube1, otx1, sim1a, robo3, ndr2, pth4,
nr5a1a, hs2st1a, aicda, smad7, nr4a3, ctnnb1, mul2, pcdh15a, spon1b, gcgrb, emx3, dand5, tshz3b, rxfp1, mespaa, flot1a, avpr1ab, hsp70.3, msi2b, myod1, spred2b, pax3b, wnt3a, hcrt, cdk5r1b,
musk, zbtb33, kcnip3b, rtn4r, tafazzin, abrab, fgf5, bmp7a, tbx16l, npas4a, lmx1bb, lhx9, zic3, notum2, tnni1a, fscn1a, cyp17a1, sema6a, zic2b, tll1, irx1b, draxina, asic2, atp1b3a, sox17,
nphs1, fgf1a, zic2a, agrn, tcf7l2

Gene set: telencephalon diencephalon boundary
